# Sjogren-Larsson syndrome ORPHA:816

Organism: Homo sapiens
Source: Enrichr library Orphanet Augmented 2021
Set type: genes associated with a disease
Resource: http://www.orphadata.org/

Genes (101):
- ACOX2 (acyl-CoA oxidase 2)
- ADGRG6 (adhesion G protein-coupled receptor G6)
- ALDH3A1 (aldehyde dehydrogenase 3 family member A1)
- ALDH3A2 (aldehyde dehydrogenase 3 family member A2)
- AMOTL2 (angiomotin like 2)
- APP (amyloid beta precursor protein)
- ARHGAP32 (Rho GTPase activating protein 32)
- ARHGEF10L (Rho guanine nucleotide exchange factor 10 like)
- ARHGEF37 (Rho guanine nucleotide exchange factor 37)
- ATP1B1 (ATPase Na+/K+ transporting subunit beta 1)
- BTC (betacellulin)
- C1orf115 (chromosome 1 open reading frame 115)
- CADPS2 (calcium dependent secretion activator 2)
- CDS1 (CDP-diacylglycerol synthase 1)
- CLDN1 (claudin 1)
- CLDN12 (claudin 12)
- COBL (cordon-bleu WH2 repeat protein)
- CPE (carboxypeptidase E)
- CTNND1 (catenin delta 1)
- CXADR (CXADR cell adhesion molecule)
- CYP39A1 (cytochrome P450 family 39 subfamily A member 1)
- DAB2IP (DAB2 interacting protein)
- DAG1 (dystroglycan 1)
- DDAH1 (dimethylarginine dimethylaminohydrolase 1)
- DOCK1 (dedicator of cytokinesis 1)
- DSP (desmoplakin)
- EGFR (epidermal growth factor receptor)
- EPB41L1 (erythrocyte membrane protein band 4.1 like 1)
- EPB41L4B (erythrocyte membrane protein band 4.1 like 4B)
- EPHX1 (epoxide hydrolase 1)
- EPS8 (EGFR pathway substrate 8, signaling adaptor)
- ERRFI1 (ERBB receptor feedback inhibitor 1)
- GALNT18 (polypeptide N-acetylgalactosaminyltransferase 18)
- GAREM1 (GRB2 associated regulator of MAPK1 subtype 1)
- GOLM1 (golgi membrane protein 1)
- HACD2 (3-hydroxyacyl-CoA dehydratase 2)
- HSD17B4 (hydroxysteroid 17-beta dehydrogenase 4)
- JAG1 (jagged canonical Notch ligand 1)
- KIAA1217 (KIAA1217)
- KIAA1671 (KIAA1671)
- KITLG (KIT ligand)
- LAD1 (ladinin 1)
- LAMA3 (laminin subunit alpha 3)
- LAMC1 (laminin subunit gamma 1)
- LGR4 (leucine rich repeat containing G protein-coupled receptor 4)
- LIMCH1 (LIM and calponin homology domains 1)
- LRIG3 (leucine rich repeats and immunoglobulin like domains 3)
- LRP11 (LDL receptor related protein 11)
- MAL2 (mal, T cell differentiation protein 2)
- MAOA (monoamine oxidase A)
- MTARC2 (mitochondrial amidoxime reducing component 2)
- MTUS1 (microtubule associated scaffold protein 1)
- MYO1B (myosin IB)
- MYO1E (myosin IE)
- MYO5B (myosin VB)
- MYO5C (myosin VC)
- NHSL1 (NHS like 1)
- NTN4 (netrin 4)
- PALLD (palladin, cytoskeletal associated protein)
- PATJ (PATJ crumbs cell polarity complex component)
- PCYOX1 (prenylcysteine oxidase 1)
- PERP (p53 apoptosis effector related to PMP22)
- PEX11A (peroxisomal biogenesis factor 11 alpha)
- PGM1 (phosphoglucomutase 1)
- PLPP1 (phospholipid phosphatase 1)
- PLS3 (plastin 3)
- PON2 (paraoxonase 2)
- PPIC (peptidylprolyl isomerase C)
- PPL (periplakin)
- PTGFRN (prostaglandin F2 receptor inhibitor)
- PTGR1 (prostaglandin reductase 1)
- PTPN21 (protein tyrosine phosphatase non-receptor type 21)
- PTPN3 (protein tyrosine phosphatase non-receptor type 3)
- PTPRK (protein tyrosine phosphatase receptor type K)
- RAPH1 (Ras association (RalGDS/AF-6) and pleckstrin homology domains 1)
- RHOD (ras homolog family member D)
- RIPK4 (receptor interacting serine/threonine kinase 4)
- RND3 (Rho family GTPase 3)
- RNF128 (ring finger protein 128)
- SCARB2 (scavenger receptor class B member 2)
- SDC1 (syndecan 1)
- SEPTIN10 (septin 10)
- SH2D4A (SH2 domain containing 4A)
- SH3BP4 (SH3 domain binding protein 4)
- SH3D19 (SH3 domain containing 19)
- SH3RF1 (SH3 domain containing ring finger 1)
- SHROOM3 (shroom family member 3)
- SLC22A3 (solute carrier family 22 member 3)
- SLC25A27 (solute carrier family 25 member 27)
- SLC44A3 (solute carrier family 44 member 3)
- SLC7A2 (solute carrier family 7 member 2)
- SNX7 (sorting nexin 7)
- SOWAHC (sosondowah ankyrin repeat domain family member C)
- TACC2 (transforming acidic coiled-coil containing protein 2)
- TBC1D16 (TBC1 domain family member 16)
- TMEM37 (transmembrane protein 37)
- TSPAN6 (tetraspanin 6)
- UNC13B (unc-13 homolog B)
- WASL (WASP like actin nucleation promoting factor)
- WFS1 (wolframin ER transmembrane glycoprotein)
- YAP1 (Yes1 associated transcriptional regulator)
